# Pyruvate dehydrogenase E3-binding protein deficiency ORPHA:255182

Organism: Homo sapiens
Source: Enrichr library Orphanet Augmented 2021
Set type: genes associated with a disease
Resource: http://www.orphadata.org/

Genes (101):
SUCLA2, MTREX, HBS1L, UQCRC2, MOCS2, SLC30A9, EIF2B3, FARSB, EPRS1, GOT2, ATAD1, ZFR, RPE, MTIF2, USO1, PAIP1, TSLIG3A, POLR3B, KIFBP, MRPL3, LRRC40, FH, TMEM135, NARS1, DCUN1D5,
OTUD6B, MRPS35, MTX2, MTFR1, PSMD1, CYCS, MRPS9, TOMM70, IMMT, CANX, EIF2S1, PSMD14, COPS2, CSE1L, AFG3L2, DLD, MRPL35, PSMD12, DLAT, GCSH, HOMER1, TIMM21, LARP4, TSR1, CLDN12,
METAP2, MRPL39, NARS2, PARG, MAP4K3, VDAC1, OLA1, RPRD1A, MRPS22, NAA35, NUDCD1, CISD1, ACSL3, RPF2, ACAT1, NDUFS1, NKIRAS1, MBTPS2, CCDC43, TRUB1, MTCH2, USP13, LRPPRC, IPO7, IBTK,
CCDC47, TARS1, TMEM38B, GOT1, MRPS30, ARL1, IARS2, PDHA1, CUL5, IARS1, PDHX, BRMS1L, RARS1, GFM1, DDX1, MDH1, HSPA9, TBCE, TRMT5, MRPL19, CHCHD3, FXR1, PRKCI, GFM2, PALS1,
SELENOI
